Organism: Homo sapiens
Source: Harmonizome dataset GEO Signatures of Differentially Expressed Genes for Diseases
Set type: disease perturbation
Association: gene-disease associations by differential expression of gene following disease perturbation
Measurement: gene expression by microarray

Increased expression (300):
UBC, CTAGE9, LEPROTL1, ZNF80, ACOT12, PARN, EPB41L4A, MAPKAPK3, LPAR3, POU2F1, AKR7A3, ARHGEF26, UFD1, CASQ1, GRIN3B, LINC00328, CYP27A1, SLC22A25, BRMS1, ADA, LRRFIP2, ABLIM2, VENTXP1, CST4, AKTIP,
DCAF6, LOC100130992, HEXIM1, BRCA1, ST8SIA3, RABEP2, SNRPN, SLC13A4, RAB7A, ZRSR2, PKD1L1, C4orf33, OTX2, CIB2, ABHD2, FGF4, SAMD4A, SLC44A4, UGGT2, KSR1, CIMAP1A, GNAT3, GRSF1, IGKV1-5, TPT1-AS1,
CLN8, BCAP31, TEX9, MISFA, LOC283482, E2F3, CCDC92, IRGM, NT5DC4, KLHL14, TSTD2, SRA1, IRGQ, AP1B1, SCAMP2, MRAS, SPTBN1, VLDLR, RPL5, FRMD3, GPR78, COL22A1, RPS24, CHTOP, GTF2A1L,
HTR4, PTK2B, TRAK1, C8orf34, TIMM23, ZNF233, VSIG1, TRPM6, BPHL, NCOA3, SCUBE2, BTN2A2, SLC1A2, LOC91548, LOC146513, KIAA2013, EPB41L2, LINC00184, AGA, ABLIM1, COBLL1, KIR2DL5A, PCOLCE-AS1, LRCH1, RBM46,
SLC37A4, FBXO42, FMN2, LOC100288590, WDR48, EXOC3L1, ZNHIT1, FLG2, PRKD1, MAPKAPK2, CAMTA1, METTL6, EBF3, TSPY1, ADAM12, CEACAM19, GNPTAB, CAMSAP1, MCC, TMEM107, FLJ37786, LINC02905, DHDDS, POU2AF2, NKIRAS2,
BBLN, TIMM22, IARS2, OPN4, LOC642426, PTRHD1, DMWD, OR12D2, TRMT44, LCOR, NDUFAF5, RGS5, RABGEF1, RALGPS2, SCNM1, ASB12, RAE1, PSENEN, CAND2, KLC1, LRRC8A, PRDX5, TGM3, LOC100288860, PACC1,
ADPRHL1, ANKS1A, ZNF664, MKI67, MGAT4C, KREMEN1, ZNF32, LRP8, TMEM120B, PRRG2, IL17A, SIAH3, FOXN3, LOC100507006, CRP, TDG, LGALS9, PPP4R4, LINC00656, MIMS2, WDR11-DT, EGFLAM, LOC100507054, GALNT11, PHLDB2,
SMARCC1, GABRA2, FOXR1, NDUFA11, RAB11FIP5, SZRD1, KLHL6, KIR2DL2, HAGHL, PLEKHB2, UBE2F, COX6C, FCSK, HSD17B2, CDH1, ANGPT1, SUGP2, ALK, SNORA72, SUPT5H, AFAP1L1, DEPDC4, NICN1, INSIG1, MAP2K1,
GALR3, COL18A1, ADCY4, ARPC2, LINC00557, ILF2, WDR55, NPAS2, OSBPL7, PBLD, AGPAT1, NIPSNAP2, PHKB, ATP2B2, GLRA2, CCNY, UBE2D4, CD24, SNHG14, SEMA3E, SEPTIN2, DSC2, TSPYL6, CFAP54, ZNF396,
ZNF865, COL5A1, LOC100130691, CEP112, SMTN, FAM27D1, HIPK1, PIK3C2B, NIPAL3, SPATA22, TMEM220, SPRY1, SEMA3F, MASP1, TMPRSS6, TMEM161A, IGF2BP1, LOC340184, SNRK, ADGRG1, ING2, NTF4, BCRP3, FRAS1, NDST1,
PDGFRA, PPIE, WDR77, KCNE1, LANCL1, SNTB1, C11orf24, TIMM17B, LINC00485, PF4V1, PFKM, C1orf122, WDR91, ZNF776, SCG5, HMGCS1, CLYBL, ARLN, TMEM198B, AMZ1, ADGRB3, LOC100128840, ST6GAL1, SEPTIN3, SAE1,
SPEN-AS1, LOC100506357, FDX2, SLC10A3, PDZD2, MIER2, MAPK12, KCNK16, GSE1, KIF27, TFPT, ABCB11, ANKRD24, TLCD5, DCUN1D5, AIMP2, LOC400620, ZNF333, VPS33B, TULP4, CDK5RAP1, MKS1, LMO2, MAD2L1, NDUFV1

Decreased expression (300):
MRPL17, F12, GNAS, SPATS2, THRAP3, GPATCH4, ALKBH3, ATP2A2, XPNPEP3, TNNT1, CYLD, TPT1, MYL2, POU6F1, PROX1, XBP1, DAPK2, C14orf132, NOP56, PA2G4, TRIB3, C11orf58, ZNF354A, INSR, SLC17A7,
ZNF827, WDTC1, OSCP1, FAM50B, RPL39, MRM2, EDF1, SYNRG, SFTPB, TLE4, MTRR, SKAP2, C17orf67, LMOD2, ADIPOR2, LOC440346, FBXL3, RPS11, MAP3K3, UBN2, NAT10, STIM2, NDUFA1, MAP2K5, RAB5A,
LAYN, LRP3, ANOS1, VPS11, CNOT6, IMP3, NAA15, AMPD3, PNRC2, MIR210HG, GTF3C3, CARD6, PDF, C11orf16, JAGN1, FARS2, CDC20B, SENP3, DCBLD2, PHC3, UBA52, GBGT1, SLC43A1, MPDZ, BNIP1,
DNAJA3, NDUFB11, RBM27, SMU1, KCNH6, TMEM245, ATOH8, LOC643072, GART, ZMYND8, BBS1, LRRC2, PIH1D1, RALGAPA1, SLC2A3, AP1M1, WSCD1, NAA20, DDX27, MRPL9, ZFYVE1, MIB1, HARS2, EDA, EIF2B1,
BRD8, OCEL1, RBKS, ZSCAN21, POLG, CLSTN1, DPY30, SGK2, ELOF1, CIBAR1-DT, TRGV5, TCAP, GOLIM4, CWC15, C5orf46, CAMSAP2, RAB11FIP3, AARS1, LPP, MTAP, ANKRD11, BANF1, ZC3H4, ITGB3, PRC1,
MT-ND2, STXBP4, ST3GAL1, IARS1, RPS27, ZNF232, IMMP1L, TIMM29, MYOZ1, ATP11C, HMGB2, RPS3A, OPALIN, TNFAIP3, TNNC1, GNPTG, RASAL2, EIF2S1, ILK, PRKCSH, MPHOSPH10, MBD1, OR3A1, PIK3CA, COMMD9,
RNF115, SLC48A1, CRYAB, PHB1, HEXD, INTS4, LPCAT4, DHX33, SLC25A14, REXO4, BAZ1B, GCC2, CCDC157, DPYSL3, KDM4B, VCP, ZNF420, COA3, ZNF567, ISM2, PPIH, WDR89, GBP1, RPL7, PBXIP1,
COCH, HLA-DOA, PLEKHG2, TRIM44, S100PBP, MYOM1, ITGBL1, TM9SF1, TPK1, PRR14L, EIF3I, SMAD9, HSPA9, RSPO3, TRMT9B, NDUFB2, GEMIN7, HHIP, LOC100506470, SUGT1, CFAP157, RPL24, ACTA1, MEGF9, TMCC1,
RING1, PRKCA, POLRMT, IFTAP, ZNF770, MTF1, POLR1H, TRIR, VDAC2, GPX2, FOXP2, EMC3, MAST4, ANGPT2, C19orf53, MPHOSPH6, CD52, MT-CO1, HOXD11, EVPL, APCDD1L-DT, ELF1, TOE1, ZDHHC17, G6PC1,
RARS2, LRCH3, GPCPD1, GSTO1, MAGEH1, ZNF24, ENAH, POLR2L, LHX6, AQP7, H2AX, TSC1, NHSL1, NOL3, PDLIM1, C16orf89, LNX2, ENDOD1, RBM41, TMED5, TECRL, SOD1, CFLAR, UVRAG, NAALAD2,
SELENOT, PXMP2, NUTF2, FAHD2A, APH1B, PTPN3, FAM89B, APOBEC3D, SPOP, SUMO4, RRP36, MAP3K20, EVL, SYF2, GOPC, IKZF4, QSOX2, PROX2, DHRS4-AS1, HNRNPC, MYH7, RPL14, RAD23A, ERO1A, LTBP1,
PPM1F, C1R, TFE3, FNBP1, EIF1, COPA, MRM3, DPH5, USP22, IPO8, TARS2, IGF2BP3, TRUB2, RPL41, KLHDC8B, IQGAP3, PLAC1, LUC7L3, ABCC5, MGC12488, PTRH1, ERN2, ADCY9, SIX1, PSMD13

Gene list: Polycystic Ovary Syndrome_Skeletal muscle_GSE6798
Study: GSE6798
Link: http://www.ncbi.nlm.nih.gov/geo/query/acc.cgi?acc=GSE6798
